# PMC2749675__F1

Organism: Homo sapiens
Source: Harmonizome dataset PFOCR Pathway Figure Associations 2024
Set type: pathway
Association: protein-pathway associations extracted from figures in published literature
Measurement: association by literature curation

Scheme of the Wnt signaling pathway (Pathway Figure Optical Character Recognition, )

Genes (8):
- APC (APC regulator of Wnt signaling pathway)
- CDH1 (cadherin 1)
- CTNNB1 (catenin beta 1)
- DAAM1 (dishevelled associated activator of morphogenesis 1)
- GSK3B (glycogen synthase kinase 3 beta)
- LRP5 (LDL receptor related protein 5)
- LRP6 (LDL receptor related protein 6)
- NLK (nemo like kinase)

Study: PMC2749675
Link: https://pfocr.wikipathways.org/figures/PMC2749675__F1.html
